Disease: Echinococcus granulosus infection
Species: Homo sapiens
Database: DisGeNET, all sources
UMLS: C0152068
Class: Disease or Syndrome

Score below 0.1, mostly text-mined (6):
- IL9 (interleukin 9)
- IFNG (interferon gamma)
- IL4 (interleukin 4)
- IL17A (interleukin 17A)
- TNF (tumor necrosis factor)
- KLF4 (KLF transcription factor 4)
